Set: RNA Polymerase II Promoter Escape
Species: Homo sapiens
Database: Harmonizome dataset Reactome Pathways 2024
Link: https://reactome.org/PathwayBrowser/#/R-HSA-73776
Set type: pathway
Association: protein-pathway associations from curated pathways
Measurement: association by literature curation

Genes (47):
CCNH, CDK7, ERCC2, ERCC3, GTF2A1, GTF2A2, GTF2B, GTF2E1, GTF2E2, GTF2F1, GTF2F2, GTF2H1, GTF2H2, GTF2H3, GTF2H4, GTF2H5, MNAT1, POLR2A, POLR2B, POLR2C, POLR2D, POLR2E, POLR2F, POLR2G, POLR2H,
POLR2I, POLR2J, POLR2K, POLR2L, TAF1, TAF10, TAF11, TAF12, TAF13, TAF15, TAF1L, TAF2, TAF3, TAF4, TAF4B, TAF5, TAF6, TAF7, TAF7L, TAF9, TAF9B, TBP
